Organism: Sus scrofa
Source: Gene Ontology annotations
Aspect: biological process
Evidence codes: IEA electronic annotation

Genes annotated directly: involved in, IEA (4):
DPP4, TNFAIP6, SLIT2, C5AR2

GO term: negative regulation of neutrophil chemotaxis
Any process that decreases the frequency, rate, or extent of neutrophil chemotaxis. Neutrophil chemotaxis is the directed movement of a neutrophil cell, the most numerous polymorphonuclear leukocyte found in the blood, in response to an external stimulus, usually an infection or wounding.
Identifier: GO:0090024
Parent terms: is a negative regulation of granulocyte chemotaxis; is a regulation of neutrophil chemotaxis; is a negative regulation of neutrophil migration
Regulates: negatively regulates neutrophil chemotaxis
